Organism: Sus scrofa
Source: Gene Ontology annotations
Aspect: cellular component
Evidence codes: IBA biological aspect of ancestor; IEA electronic annotation

Genes annotated directly (2):
- FANCI (FA complementation group I): part of, IBA; IEA
- BRCA1: part of, IBA; IEA

Genes annotated directly: part of, IEA (13):
ASCC2, ASCC3, ATM, BRCA2, FANCD2, FIGNL1, FIRRM, KDM1A, MSH4, PALB2, PHF21A, RCOR1, TP53BP1

Further genes annotated to more specific terms (7):
- DCLRE1C
- LIG4 (DNA ligase 4)
- NHEJ1 (non-homologous end joining factor 1)
- PAXX (PAXX non-homologous end joining factor)
- PRKDC (protein kinase, DNA-activated, catalytic subunit)
- XRCC5
- XRCC6

GO term: DNA repair complex
A protein complex involved in DNA repair processes including direct reversal, base excision repair, nucleotide excision repair, photoreactivation, bypass, double-strand break repair pathway, and mismatch repair pathway.
Identifier: GO:1990391
Synonyms: DNA damage repair complex
Parent terms: is a catalytic complex
Child terms with annotated genes: nonhomologous end joining complex (7)
